Organism: Mus musculus
Source: MSigDB 2026.2.Mm, GO biological process

Members (52):
- Efna1 (ephrin A1)
- Ada (adenosine deaminase)
- Mir19b-1 (microRNA 19b-1)
- Cd74 (CD74 antigen (invariant polypeptide of major histocompatibility complex, class II antigen-associated))
- Vhl (von Hippel-Lindau tumor suppressor)
- Fcmr (Fc fragment of IgM receptor)
- Irs2 (insulin receptor substrate 2)
- Bcl2a1a (B cell leukemia/lymphoma 2 related protein A1a)
- Cd27 (CD27 antigen)
- St3gal1 (ST3 beta-galactoside alpha-2,3-sialyltransferase 1)
- Aurkb (aurora kinase B)
- Ormdl3 (ORM1-like 3 (S. cerevisiae))
- Prkcq (protein kinase C, theta)
- Mir92-1 (microRNA 92-1)
- Mir363 (microRNA 363)
- Serpinb9 (serine (or cysteine) peptidase inhibitor, clade B, member 9)
- Noc2l (NOC2 like nucleolar associated transcriptional repressor)
- Mir92-2 (microRNA 92-2)
- Mir106b (microRNA 106b)
- Mir106a (microRNA 106a)
- Ido1 (indoleamine 2,3-dioxygenase 1)
- Ccl5 (C-C motif chemokine ligand 5)
- Tnfsf4 (tumor necrosis factor (ligand) superfamily, member 4)
- Mir20b (microRNA 20b)
- Il2 (interleukin 2)
- Sval2 (seminal vesicle antigen-like 2)
- Mir93 (microRNA 93)
- Gpam (glycerol-3-phosphate acyltransferase, mitochondrial)
- Tsc22d3 (TSC22 domain family, member 3)
- Hsh2d (hematopoietic SH2 domain containing)
- Blm (Bloom syndrome, RecQ like helicase)
- Ptcra (pre T cell antigen receptor alpha)
- Fadd (Fas associated via death domain)
- Tnfrsf4 (tumor necrosis factor receptor superfamily, member 4)
- Mir19b-2 (microRNA 19b-2)
- Dock8 (dedicator of cytokinesis 8)
- Rorc (RAR-related orphan receptor gamma)
- Il7r (interleukin 7 receptor)
- Bmp4 (bone morphogenetic protein 4)
- Pip (prolactin induced protein)
- Mif (macrophage migration inhibitory factor (glycosylation-inhibiting factor))
- Cd44 (CD44 antigen)
- Foxp1 (forkhead box P1)
- Jak3 (Janus kinase 3)
- Slc39a10 (solute carrier family 39 (zinc transporter), member 10)
- Rag1 (recombination activating 1)
- Mir18b (microRNA 18b)
- Bcl10 (B cell leukemia/lymphoma 10)
- Pnp (purine-nucleoside phosphorylase)
- Arg2 (arginase type II)
- Slc46a2 (solute carrier family 46, member 2)
- Hif1a (hypoxia inducible factor 1, alpha subunit)

Set: GOBP_NEGATIVE_REGULATION_OF_LYMPHOCYTE_APOPTOTIC_PROCESS
negative regulation of lymphocyte apoptotic process
Exact source: GO:0070229
